Organism: Homo sapiens
Source: Alliance of Genome Resources disease annotations
Evidence codes: IAGP association of genotype and phenotype

Associated genes (1):
- ISCA2 (iron-sulfur cluster assembly 2): implicated, IAGP

Disease: multiple mitochondrial dysfunctions syndrome 4
A multiple mitochondrial dysfunctions syndrome that is characterized by normal development for the first months of life, followed by progressive loss of motor and social skills with hypotonia, spasticity, and nystagmus, resulting in death in early childhood, and has material basis in autosomal recessive inheritance of homozygous or compound heterozygous mutation in the iron-sulfur cluster assembly 2 gene on chromosome 14q24.
Identifier: DOID:0080136
Synonyms: ISCA2-related condition; MMDS4
Parent terms: is a autosomal recessive disease; is a multiple mitochondrial dysfunctions syndrome
